Gene list: PMC2696814__F1
Species: Homo sapiens
Database: Harmonizome dataset PFOCR Pathway Figure Associations 2023
Description: Autophagy in the Pathogenesis of Disease (Pathway Figure Optical Character Recognition, )
Study: PMC2696814
Link: https://pfocr.wikipathways.org/figures/PMC2696814__F1.html
Set type: pathway

Genes (8):
- ATG5 (autophagy related 5)
- ATG13 (autophagy related 13)
- UVRAG (UV radiation resistance associated)
- ATG12 (autophagy related 12)
- ATG3 (autophagy related 3)
- AMBRA1 (autophagy and beclin 1 regulator 1)
- ATG10 (autophagy related 10)
- ATG7 (autophagy related 7)
